# stilbene catabolic process

Organism: Mus musculus
Source: Gene Ontology annotations
Aspect: biological process
Evidence codes: IEA electronic annotation; ISO sequence orthology

The chemical reactions and pathways resulting in the breakdown of stilbenes, a class of polyketide compounds formed from cinnamic acid and three molecules of malonyl CoA.

Genes annotated directly (1):
- Ephx2 (epoxide hydrolase 2, cytoplasmic): involved in, IEA; ISO

Identifier: GO:0046272
Synonyms: stilbene breakdown; stilbene catabolism; stilbene degradation
Parent terms: is a benzene-containing compound metabolic process; is a olefinic compound catabolic process
